Organism: Homo sapiens
Source: ChEA3, GTEx co-expression library
Content: the 300 genes whose expression follows the factor's most closely across GTEx samples

Co-expressed genes (300):
DSC3, TFAP2A, SACK1B, PERP, ZNF750, TRIM29, JUP, NECTIN4, CAPNS2, IRF6, BICD2, BNIPL, IL20RB, PKP1, SERPINB5, CERS3, SACK1C, GPR87, TFAP2C, DSP, ADGRF4, COL17A1, CARD14, TUFT1, TINCR,
GJB3, PARD6G, RAPGEFL1, KLF5, SDR42E1, KLC3, FOXN1, PGLYRP3, LINC00640, PPP1R13L, GJB5, ETV3, PKP3, CENPP, SLC39A2, EPHX3, POU2F3, RAB38, RDH12, KRT80, NIPAL4, ALDH3B2, ANKRD35, SDC1, SBSN,
VAV3, TLCD3A, SPPL3, IPPK, EVPL, SDR9C7, PLA2G4F, EXPH5, ADGRF2P, GRHL1, SACK1G, CWH43, PLEKHN1, KLK7, LAD1, POF1B, ABCA12, GLTP, CTNNBIP1, DEGS1, LYPD3, TGM5, DSG1, PGLYRP4, GRHL2,
EFNA3, RARG, KRT1, TMEM45A, KRT10, RHOV, NIPAL1, IL36R, KRT5, GATA3, LGALS7, KRT14, TMEM79, DMKN, KCNK7, GSDMC, CLDN1, PLA2G4E, KLK11, DSC1, SLC10A6, DAPL1, EDDM13, TMEM254, IL20RA,
MIR205HG, AADACL2, TP53AIP1, WNT7B, LGALSL, REEP4, LIPK, TMPRSS13, HS3ST6, VANGL2, KRTDAP, ACVR2A, NECTIN1, COL7A1, ESRP1, EPHB3, GAN, RNF39, CLEC2A, BPIFC, RDH13, TET3, CD1A, GJB4, HOPX,
WFDC5, LIPM, IFFO2, IRX4, LTB4R2, CCDC120, HR, RORA, LY6G6C, CASP14, ACER1, NKPD1, HNRNPA1P33, IGSF3, ARHGEF19, ACAD9, TNS4, IL18, IQANK1, SULT2B1, CD207, CLTB, SERPINB7, AHNAK2, CYP4F22,
CDHR1, THEM5, KLK8, KLF4, CASZ1, SPTSSB, EFNA4, ALOX12B, ATP6V1C2, PROM2, DEGS2, HES2, TNFRSF19, MLIP-IT1, MYCL, IL36RN, TMEM154, NCCRP1, SERPINA12, LAMB4, SCEL, LYPD5, RNF227, WNT3, ELOVL4,
LY6D, RAB25, CDC42BPG, ARHGEF5, IDE, STK24, WNT16, DLX5, CAMSAP3, PHLDB3, CLCA2, ALOXE3, KLK5, RASSF10, PLA2G3, RALBP1, CBLC, RPS6KB2, SDR16C5, UNC93A, LTB4R, C6orf132, CXADR, KRT77, TMEM134,
NDFIP2, SACK1H, FBXO28, LINC01805, WNT4, TACSTD2, CPA4, SERPINB12, LRP4-AS1, PTK6, DLX3, GPR157, INKA1, TPRG1, DENND2C, SFN, BLMH, SOX15, PLA2G4E-AS1, KLRF2, LYPD6B, GAL3ST4, RCC2, FAM110A, IGFL2,
PTPN13, GRHL3, PGAP2, KLF8, EGFR, KLF3, SYT8, ZNF385A, DUSP7, ELL3, CDCP1, SPTLC3, XKRX, ACVR1B, HOXC13-AS, INAVA, LINC01254, SEMA3F, PSAPL1, BARD1, C19orf33, TCHP, ZNF273, PPP1R14C, SLURP1,
SLC35F2, ZDHHC5, LINC02560, NTF4, LINC02247, TRIM35, CARD18, SP6, ZNF57, RAB11A, ZNF440, AQP3, TOP6BL, IGFL3, CYP27C1, RHBDL2, AMMECR1, MLANA, RAB14, SGPL1, DLK2, CCL27, FLG, CELSR1, IRX3,
STARD5, GGT6, BAIAP2, SRD5A1, MGME1, SLC61A1, VPS36, LINC02570, IVL, CCDC137, IL36B, SACK1F, CDCA4, SMAD5-AS1, GSDMA, OVOL1-AS1, SERPINB8, CDSN, CDX4, ZBTB7B, C3orf52, KPLCE, ACBD3-AS1, CHMP4C, DCT

Transcription factor: TP63 (tumor protein p63)
